decreased cellular 5-phosphoribosyl diphosphate level
Schizosaccharomyces pombe, PomBase single-locus phenotype annotations

A cell phenotype observed in the vegetative growth phase of the life cycle in which the amount of 5-phosphoribosyl diphosphate measured in a cell is lower than normal.

Identifier: FYPO:0006698
Synonyms: decreased cellular 5-phosphoribosyl diphosphate level during vegetative growth; decreased cellular PRPP level; reduced cellular 5-phosphoribosyl diphosphate level
Parent terms: is a decreased level of substance in cell during vegetative growth

Genes whose perturbation gives this phenotype (1):
- sam1 (S-adenosylmethionine synthetase): sam1-1 (amino_acid_mutation, Not assayed or wild type, Substance quantification) PMID:30240645; sam1-3 (amino_acid_mutation, Not assayed or wild type, Substance quantification) PMID:30240645
